microRNA set: positive regulation of single-stranded telomeric DNA binding (GO:0060381)
Species: Homo sapiens
Database: miEAA, GO Annotations indirect mature

microRNAs (1):
hsa-miR-24-3p
